Transcription factor: POU2F3 (POU class 2 homeobox 3)
Species: Homo sapiens
Database: DoRothEA, low-confidence levels D and E
Confidence scale: A (highest, curated) to E (lowest, predicted from motifs or co-expression)

Confidence E, positive mode of regulation (648):
RCC2, CHMP7, CLDN4, PANK1, COBL, UQCC1, SYTL2, RBP1, PTK2, EPHB1, LRP4, DSP, POF1B, ATP13A4, DDX59, PCDHGA6, USP49, SBF2, RAB27A, SACK1B, CIC, H2BC14, LRCH4, MUC15, ZNF630,
ZNF385A, PAK6, ATP6AP2, ESRRA, DSE, FAM3B, ING1, CALHM4, LY6G6C, PHC2, H2AC14, SLC17A1, ADTRP, XIRP2, KRT14, IL16, MINK1, ANKRD35, CDX4, DMKN, KRT10, POLM, SH3YL1, GCSAM, CCDC107,
H2AC6, LDB2, HNF1B, OR52A1, MYADML2, PGLYRP3, RTTN, CXADR, NFIA, CA13, NTF4, TFAP2A, GKAP1, GADD45A, ARHGEF3, SLC28A3, LGALS7B, PLPP2, CRYZL1, KASH5, FLG2, KLC3, CACNB4, LRFN5, SLC22A23,
ADAP2, OVOL2, ZFAT, SALL3, NIPAL4, CDC42BPG, LY6D, DUOX2, RBFOX2, SLC5A1, ZHX2, DOCK5, FGFR3, NT5C, USP34, H2BC1, REL, TCF12, PGLYRP4, LRIG2, GSDMC, ELMO3, CA12, PLEK2, SERPINB7,
SENP6, ENDOU, SLURP1, ZNF20, CPEB3, ADNP, SMIM19, PRDX5, KCNE4, PRSS12, GRB7, TNS4, ELFN2, NLRP4, MLH1, NDST2, KRT1, KRT5, GPCPD1, PRICKLE1, SETD4, SH3TC2, SPINT1, CNRIP1, H3-3B,
NIBAN1, MYO5B, SORBS1, NT5C3A, DNAH5, FOXN1, NCMAP, ABCA12, INPP4B, BICDL1, CFAP299, KCNIP4, LYPD6B, MYOCD, CHDH, L3MBTL4, RGS12, JUP, UBE2E1, KRT28, ADAM28, H2BC18, RPS6KC1, SDR9C7, IL36RN,
IGSF9, PLCH2, TFAP2C, TUFT1, CSNK1D, CCDC116, CLCA2, KCNAB2, XRN2, SMARCC1, KCNK1, ANO9, ATP2C2, SVIL, ZNF559-ZNF177, AJUBA, RANBP17, AMPH, SMG8, DMAC2L, ANP32E, AARD, MAP2K5, SDCCAG8, GALNT3,
PRDM10, NHLH1, PPP1R13L, TMEM74, FAXC, CIROZ, CLEC4F, THEMIS, KCNIP1, ALDH1A1, SCNN1A, KIFAP3, CNTN1, ATP8A1, PCDHB5, FGFBP1, DSC3, NUTM2G, MAL2, DNAH3, SEMA4B, NHSL1, FAM117A, SFN, CYP2B6,
TP63, CFHR3, SLC6A9, PUM3, PFKFB1, DSG1, NECTIN4, EYS, DLX3, SLC34A2, ARHGAP8, SHB, CDH3, WFDC5, TAS2R43, EIF4E3, CDK2, COBLL1, SPINK5, COL17A1, HMGN5, HUS1, NRIP1, CASP14, P2RY4,
SYTL5, KRT23, BLNK, MRPS18A, FAT2, KCNE1, LYST, SYNE1, CRB3, NEDD4L, SPRR2A, REXO1, FAM110A, APOA4, UBD, CDH1, EPS8L1, ARL5A, MST1R, TRMT112, PDZK1IP1, SETD1A, KIAA1217, GJB4, RUBCN,
INTS12, ZNF750, ANKRD13A, CD300LB, SBNO1, PCDHA10, FLG, TRAF4, PLPPR2, FRYL, TRABD2A, GLOD4, SMAD2, INAVA, KLK5, PKP3, AKR1D1, BTBD8, KRT75, LAMP3, ADAMTS13, TMEM233, ELF3, TET3, HOOK2,
CRYBG2, MREG, LRRTM4, WWC2, BLOC1S5, TMEM52B, AKR1A1, CLCN5, KCNN3, EBF1, SEMA4A, BHLHA15, UNC93A, GSE1, DTHD1, SRPRB, SDC1, F11R, MAP3K8, POC1B, DUOX1, RABGAP1L, KPLCE, ESRP1, MAP3K9,
SYT8, CDC50B, KRTAP29-1, ADGRV1, SERINC5, OVOL1, BICD1, H2BC3, CDH8, ATP6V0C, MTA2, SPATA19, TNRC6B, LCE1C, SERPINA12, VCPIP1, IKBIP, CDHR1, FCRLA, GOLGA7B, CCDC182, PHF24, DEFB4A, SLC40A1, TCHH,
TIPIN, PLA2G4F, SLITRK2, ZNF589, COXFA4L3, CARD14, MYO9A, UPK1B, VSIG1, KRT15, SLC35D2, H2BC5, FBXO24, DEGS2, OVCH2, RALGAPB, SBSN, GRHL1, GRWD1, TACC2, SDR16C5, FCRL1, SPRR1B, CXCL17, ALOXE3,
S100A14, OR6X1, TTC39A, MYH13, SH2D3A, ADAR, DUOXA1, CREG2, TOPORS, SCEL, STX12, CWF19L2, PFKFB4, GRIP1, ETHE1, HS3ST6, FBXO9, LIMK2, SOS2, AKAP13, CLPB, RAPGEFL1, H2AC16, UBR2, DCD,
AIMP1, GJB3, FAAH2, NRAS, RNF183, SENP3, NRXN1, DENND4C, SACK1C, STAP2, CAMLG, BAIAP2L1, ID2, RAB25, LGALS7, TRIM29, YPEL3, AGAP2, SACK1H, ARHGEF25, CPLANE1, CPS1, DNAH14, ANKS1B, ITPRIP,
TBC1D32, ELL3, PGCKA1, SH3GL3, TNFAIP8, RIPK4, ALOX12B, SLC25A12, NR6A1, MEF2B, PPARGC1A, HNRNPA1L2, H2BC11, PHACTR1, TRIM40, RANBP9, GPR150, PIM2, ARHGAP40, LGALSL, F2RL1, PRRC2A, KPRP, NADK, ANK1,
MAB21L4, TMPRSS2, C1orf116, IRF6, DHX32, TTC22, ERVW-1, MID1, PDE2A, SIAH3, DZIP3, BEND6, POC1B-GALNT4, OR4K15, PTK6, ZNF780A, OR5K2, CNGA2, NCOR1, CLDN14, EPB41L3, JKAMP, KRTDAP, ALK, COX8C,
PCDHGA5, PCYT1B, H2AC11, OR10Z1, CLDN1, CBLC, CALML5, PTPRH, PLA2G4D, H2AC20, MPZL2, SUN1, SH3BP1, KRT2, PSAPL1, RAB27B, LAD1, CDC25B, GPR87, ZNF680, HMCN1, LRRC72, DICER1, KCNJ16, C1orf210,
NCCRP1, SPRR2E, BICDL2, SMPDL3B, ITGA4, TNS2, RNF39, VPS35, RHOV, FA2H, LYPD3, RHOH, H3-5, GRAMD1C, PRSS8, NCR3, IGSF3, GPATCH1, ACVR1C, BRCA1, IFNLR1, LCE2C, SH3BGRL, SECISBP2L, SCAPER,
MID1IP1, ITGB6, ABI1, TOP1, SERPINB5, TTLL6, ATF7IP, ZNF592, H2AC1, AQP3, CAMK4, BSPRY, JRK, APAF1, YME1L1, MFSD2A, UGT1A7, HEXB, PCLO, GOLT1A, RAB4B, MTMR10, MYPN, PERM1, TMEM40,
TCF4, CCDC80, G6PC3, ART5, GRHL2, SLC27A2, ZNF619, ITSN1, ANKRD36, ZMPSTE24, CYP3A5, RDH12, RHBDL2, NDUFA9, ADAMTS6, TBC1D3F, LARGE2, PMS2, LARP4, MMP2, PHC3, ALDH3B2, AKAP9, ZDHHC13, CYP2C18,
MAOB, CDK11B, TMPRSS13, EFCAB6, OTX2, TMEM39B, IPCEF1, TMEM63B, NXT2, HMX2, PKP1, RSRC2, TBX19, PLA2G3, TNC, ATP6V1H, CDH22, FHIP1A, ODAD4, SAMD7, RRAS, GATA3, LCE6A, KLF5, ZNF428,
CBFA2T3, ARHGEF16, H2BC21, B4GALT3, PMEL, TACSTD2, SH2D6, RNF43, LYN, ZNF559, RFTN2, FBXL16, PRR23C, SRF, TRIQK, STARD5, CAMSAP3, KRT77, SFRP2, ABHD3, MTUS2, H2AC7, TPH2, HMBOX1, UBE2S,
CDCP1, UNC45A, PLEKHG2, CSF3, PPP2R3A, RFXAP, KRT80, ARHGEF5, EXPH5, PPP4R3B, DNAI4, PRSS22, ADGRF1, KRTAP7-1, GALNT1, SPATS2L, ABI3BP, EGR2, XCR1, OTUD7B, NUTM2F, LORICRIN, KLK11, PLA2G4E, P2RY12,
LIPI, EVPL, NRARP, ADH6, MATK, C3orf52, ANKRD22, RFPL3, AADACL2, C5AR2, MACC1, VRK2, DEFB4B, MYO6, CLASP2, MPZL3, PLEKHN1, EHF, MTSS1, TAS2R42, SINHCAF, BARX2, PPP1R14C
